Organism: Homo sapiens
Source: Harmonizome dataset Roadmap Epigenomics Histone Modification Site Profiles
Set type: histone modification site profile
Association: gene-histone modification site profile associations by modification of histone near gene in cell or tissue
Measurement: histone DNA-binding by ChIP-seq

Genes (339):
ABCC13, ABHD12B, ACP5, ADAM7, ADAM8, ADAMTS14, ADAMTS16, ADAMTSL3, ADGRD1, ADM2, ADRA2A, APBB1IP, APLN, APLNR, AQP3, ARID3C, ART4, ATCAY, BATF3, BCL11B, BEGAIN, BNC2, BRSK2, BSND, C17orf67,
C1QTNF12, C1QTNF2, C2orf78, C5AR2, CA7, CACNA1G, CACNB4, CADPS2, CARD14, CARMIL2, CAVIN1, CCDC70, CCDC8, CCDC85A, CCL5, CD2AP, CDCP1, CDH11, CDH13, CDH15, CDH18, CDK18, CFTR, CGNL1, CHN2,
CHRNA2, CHRNA4, CHRNB2, CHRNE, CLCF1, CLDN1, CLDN18, CLDN4, CNDP1, CNGA2, CNMD, CNTN4, CNTNAP2, COL6A5, COL7A1, COL8A1, COX4I2, COX6B2, CPNE8, CRH, CRIP1, CSF2RB, CYGB, DACH1, DEFA10P,
DEGS2, DIRAS3, DOCK10, DOCK8, DPY19L2P4, DRD4, DSC2, DUOX2, DUOXA2, EDNRA, EEF1DP3, EFHC2, EFNB1, EMB, EPS8L1, ESRP1, ESYT3, F11R, F2RL1, FAM238A, FAM78B, FBLIM1, FBXL8, FBXO39, FCGBP,
FER1L4, FGFR3, FGR, FHIP1A, FLRT1, FOXI2, FRMPD4, FSCN2, FZD2, GABRA4, GADL1, GAL, GALNT14, GALNT3, GALNT9, GDF10, GLB1L3, GLT1D1, GMNC, GNA14, GPR26, GPRC5A, GRHL3, GRM6, GRM7,
HAP1, HAPLN4, HCAR3, HCG26, HCRTR2, HES2, HIC1, HJV, HMX1, HS3ST2, HSPA6, IGSF9, IL15RA, IL1RAPL1, IL26, INPP4B, INSM1, IQCJ, IQCJ-SCHIP1, IRF4, ITPR3, JAG2, KCNIP4, KCNJ3, KIF25,
KL, KLF2, KLF5, KLK7, KRTAP1-3, KRTAP5-6, LGALS16, LHFPL7, LIF, LINC00028, LINC00303, LINC00473, LOC100128593, LOC392232, LOC401463, LRFN5, LRRC14B, LRRC2, MAK, MARCHF1, MARCO, MAST3, MB21D2, MBNL3, MBP,
MGP, MIR1258, MIR137, MIR193A, MIR31HG, MIR374B, MIR3910-1, MIR421, MIR424, MIR4290, MIR4518, MIR4652, MIR503, MIR9-1, MMP19, MOCOS, MOGAT1, MPZ, MT1DP, MT1G, MT1L, MXRA5, NAALAD2, NANOG, NBL1,
NCMAP, NKX6-1, NMBR, NMRK2, NPBWR1, NPFFR1, NPHS2, NPTXR, NPVF, NPY, NPY2R, NR4A1, NRL, NSFL1C, NTF4, NTNG2, NTSR2, OR10S1, OR2B6, OR5AN1, OTP, PAK6-AS1, PANX3, PAPOLB, PCDHA12,
PCDHA2, PCDHGA5, PCGF2, PCLO, PDE6H, PDLIM3, PENK, PGM5P2, PKHD1L1, PLA2G2A, PLXDC2, PODXL2, PPEF2, PPM1J, PRELP, PROCR, PRR35, PRR5, PRSS57, PSKH2, PTGS2, PTH2R, PTPN22, PTPRD, PTPRO,
QRFPR, RASL10A, RASSF1, RBM11, RBP7, RCAN2, RIIAD1, RIPPLY3, SAA2, SAA2-SAA4, SACK1B, SCT, SEC14L3, SEMA4A, SEMA7A, SH2D1B, SH3GL3, SHCBP1L, SHISA8, SHISAL1, SHTN1, SIGLEC17P, SKOR1, SLC12A8, SLC22A31,
SLC23A2, SLC25A47, SLC26A9, SLC2A4, SLC39A8, SLC52A1, SMPDL3B, SNORD113-7, SNTB1, SOWAHD, SOX13, SP5, SPHK1, SPINK2, SPNS3, SPO11, SRD5A2, SRPRB, SRPX, SSTR2, ST6GALNAC1, STK17B, STK32B, STXBP2, STXBP5L,
SULT1A1, SULT1C5P, SUSD1, SYT10, SYTL3, TACC1, TAF4B, TAT, TBC1D1, TBL1X, TBXA2R, TCAM1P, TEAD4, TFF3, THBS4, TLR5, TMEM255B, TMEM47, TNFSF4, TPBG, TPH2, TPM1, TRADD, TRIM43, TRIM58,
TRPM3, TSPAN13, TTC39A, TTLL10, TUBB4A, UGT1A5, UGT1A7, UNC5D, UPB1, VEGFC, XKRX, YPEL4, ZFYVE28, ZSCAN18

Gene set: H3K27me3_Neurosphere Cultured Cells Cortex Derived
